uterine cervix (part 2 of 3)
Sus scrofa, TISSUES (Jensen lab), experiments channel; confidence from 1 to 5

A constricted portion of an organ or part; especially: the narrow outer end of the uterus.

Identifier: BTO:0001421
Parent terms: part of uterus
Aspect: BrendaTissueOBO

Genes annotated directly: confidence 0, Array, continued:
TAX1BP3, TBATA, TBC1D12, TBC1D14, TBC1D16, TBC1D17, TBC1D20, TBC1D22B, TBC1D32, TBC1D7, TBCCD1, TBX15, TBX19, TBX22, TBXAS1, TCEAL1, TCEAL4, TCEAL8, TCEANC2, TCERG1, TCF15, TCF23, TCF7L1, TCHHL1, TCHP,
TCP11L2, TCTN2, TDP2, TDRD1, TDRD12, TDRKH, TEC, TEFM, TELO2, TENM2, TENT4A, TENT5B, TESK2, TEX2, TEX9, TFE3, TFEB, TFF2, TFPI, TFPT, TFR2, TG, TGDS, TGFB3, TGS1,
THAP3, THAP4, THAP5, THAP7, THAP9, THBD, THNSL1, THTPA, THYN1, TIAM1, TICRR, TIMELESS, TIMM10B, TIMM29, TIMM8B, TINAGL1, TIPE3, TKTL2, TLCD1, TLCD3B, TLE3, TLK2, TLL1, TLL2, TLNRD1,
TLR5, TLR8, TLR9, TM4SF18, TM6SF1, TMC4, TMCC2, TMCO1, TMED5, TMEM101, TMEM106A, TMEM107, TMEM108, TMEM109, TMEM116, TMEM117, TMEM120B, TMEM126B, TMEM129, TMEM139, TMEM140, TMEM145, TMEM150C, TMEM151B, TMEM154,
TMEM160, TMEM168, TMEM176A, TMEM178A, TMEM182, TMEM184A, TMEM192, TMEM198, TMEM200A, TMEM201, TMEM204, TMEM213, TMEM222, TMEM229B, TMEM230, TMEM234, TMEM239, TMEM243, TMEM25, TMEM255B, TMEM266, TMEM35A, TMEM37, TMEM51, TMEM54,
TMEM63A, TMEM74, TMEM79, TMEM8B, TMPRSS2, TNFRSF17, TNFRSF19, TNFRSF1A, TNIP1, TNK2, TNN, TNNT2, TNS2, TOE1, TOMM40, TOP3B, TOPORS, TOR1AIP2, TOR2A, TOR4A, TOX, TP53I13, TPBG, TPD52L1, TPK1,
TPM4, TPMT, TPRG1L, TPST2, TPT1, TRABD, TRAF2, TRAF4, TRAF7, TRAFD1, TRAIP, TRAPPC11, TRAPPC12, TRAPPC13, TRAPPC14, TRAPPC2B, TRDN, TREM1, TREX2, TRHDE, TRIB1, TRIM13, TRIM14, TRIM15, TRIM21,
TRIM39, TRIM4, TRIM41, TRIM45, TRIM62, TRIM65, TRIM66, TRIM68, TRMT10B, TRMT13, TRMT2B, TRMT61B, TRNT1, TRPC6, TRPM3, TRPM6, TRPV5, TRUB2, TSEN2, TSEN34, TSFM, TSPAN11, TSPAN6, TSPO, TSPO2,
TSR2, TSSK4, TST, TTBK2, TTC1, TTC21A, TTC21B, TTC24, TTC27, TTC29, TTC39B, TTC39C, TTC4, TTC5, TTC7A, TTC8, TTC9, TTC9B, TTF1, TTF2, TTI2, TTLL4, TTLL7, TTR, TTYH2,
TUB, TUBA8, TUBE1, TUBGCP2, TUBGCP3, TUBGCP5, TUBGCP6, TUFT1, TULP3, TUSC1, TXNDC17, TXNL4A, TXNRD2, TXNRD3, TYRO3, TYW1, UACA, UBA7, UBASH3B, UBE2B, UBE2G2, UBE2J2, UBE2L6, UBE2T, UBE2V1,
UBE3A, UBIAD1, UBN1, UBR7, UBTD1, UBXN2A, UCK1, UCP2, UCP3, UFSP2, UGT1A6, ULK2, UNC119, UNC13B, UNC45A, UNC80, UNKL, UPB1, UPF2, UPK2, UPP1, UPTI, URB2, URM1, UROD,
USB1, USF2, USP11, USP12, USP13, USP18, USP2, USP28, USP35, USP36, USP47, USP5, UTP18, UTP20, UTP3, UTP6, UTS2, UXT, VAMP1, VAMP2, VAT1L, VCF1, VDAC1, VDR, VEGFC,
VENTX, VIL1, VILL, VIPAS39, VIPR1, VIPR2, VMA22, VMO1, VNN2, VPS11, VPS13A, VPS16, VPS18, VPS26C, VPS37D, VRK2, VRK3, VSTM2A, VTI1B, VWA1, VWA2, VWA5A, VWF, WAP, WASF3,
WBP2, WDCP, WDHD1, WDR24, WDR25, WDR27, WDR3, WDR33, WDR37, WDR38, WDR4, WDR45, WDR46, WDR54, WDR62, WDR76, WDR77, WDR87, WDR90, WDR91, WFDC3, WFDC5, WFIKKN2, WHAMM, WIPI1,
WNK2, WNT1, WNT10B, WNT4, WNT5A, WNT5B, WNT9B, WRAP53, WRAP73, WRNIP1, WWC2, XIRP2, XKR4, XPR1, XRCC1, XRCC3, XRCC6, XRRA1, XYLB, XYLT1, YBX2, YDJC, YEATS4, YIF1B, YKT6,
ZAN, ZBTB1, ZBTB12, ZBTB16, ZBTB2, ZBTB24, ZBTB26, ZBTB3, ZBTB37, ZBTB48, ZBTB7B, ZBTB8A, ZC2HC1A, ZC3H12D, ZC3H4, ZC3H6, ZC3HC1, ZCCHC4, ZCCHC8, ZCRB1, ZDHHC1, ZDHHC15, ZDHHC18, ZDHHC23, ZDHHC7,
ZER1, ZFAND2A, ZFHX4, ZFP1, ZFP92, ZFTRAF1, ZFYVE26, ZFYVE27, ZGRF1, ZIC3, ZKSCAN4, ZKSCAN5, ZMAT3, ZMAT5, ZMYND10, ZNF143, ZNF146, ZNF174, ZNF175, ZNF18, ZNF182, ZNF184, ZNF2, ZNF202, ZNF23,
ZNF25, ZNF250, ZNF26, ZNF268, ZNF276, ZNF277, ZNF283, ZNF335, ZNF34, ZNF346, ZNF365, ZNF385A, ZNF385B, ZNF385D, ZNF395, ZNF397, ZNF410, ZNF428, ZNF438, ZNF45, ZNF451, ZNF467, ZNF48, ZNF511, ZNF514,
ZNF518A, ZNF521, ZNF536, ZNF541, ZNF576, ZNF582, ZNF583, ZNF613, ZNF624, ZNF629, ZNF641, ZNF646, ZNF648, ZNF655, ZNF671, ZNF674, ZNF684, ZNF687, ZNF689, ZNF697, ZNF7, ZNF711, ZNF713, ZNF740, ZNF76,
ZNF777, ZNF787, ZNF79, ZNF81, ZNF830, ZNF831, ZNF839, ZNG1, ZNHIT6, ZRANB3, ZSCAN12, ZSCAN31, ZSWIM6, ZSWIM8, ZUP1, ZW10, ZWILCH

Genes annotated directly: confidence 1, Array (4419):
A0A286ZHX0_PIG, A0A286ZS34_PIG, A0A287ATV8_PIG, A0A287AX26_PIG, A0A287B5Q2_PIG, A0A5G2QCF0_PIG, A0A5G2QDW9_PIG, A0A5G2QE41_PIG, A0A5G2QED1_PIG, A0A5G2R9S5_PIG, A0A5G2RNA6_PIG, AAGAB, AAK1, AAMP, AAR2, AARS1, AASDH, AASDHPPT, AATF, ABCA5, ABCA9, ABCB1, ABCB10, ABCB8, ABCC1,
ABCC10, ABCC5, ABCF1, ABCF3, ABHD12, ABHD13, ABHD14A, ABHD3, ABHD4, ABHD5, ABI1, ABI2, ABITRAM, ABL1, ABR, ABRAXAS2, ABTB3, ACAA2, ACACA, ACADS, ACADSB, ACADVL, ACAT2, ACBD3, ACBD5,
ACE, ACER3, ACIN1, ACKR3, ACO1, ACOT9, ACP1, ACP2, ACP5, ACP6, ACSF2, ACSL1, ACSL3, ACSL4, ACSS1, ACSS3, ACTL6A, ACTR3B, ACTR8, ACVR1, ACVR1B, ACVR2A, ACVR2B, ADAM10, ADAM12,
ADAM19, ADAM22, ADAM9, ADAMTS10, ADAMTS12, ADAMTS13, ADAMTS15, ADAMTS2, ADAMTS5, ADAMTS6, ADAMTSL1, ADAMTSL3, ADAR, ADCK5, ADCY5, ADCY6, ADCY9, ADCYAP1R1, ADD1, ADD2, ADGB, ADGRA3, ADGRB2, ADGRD1, ADGRG1,
ADGRL1, ADGRL3, ADGRL4, ADH5, ADIPOR2, ADK, ADNP2, ADO, ADPGK, ADRA2A, ADSL, AEBP1, AEBP2, AFDN, AFF2, AFF4, AFG2A, AFTPH, AGA, AGAP1, AGAP2, AGK, AGL, AGO1, AGO2,
AGO4, AGPAT2, AGPAT3, AGPAT4, AGPAT5, AGT, AGTR1, AGTR2, AHCTF1, AHCY, AHCYL1, AHCYL2, AHI1, AHNAK, AHNAK2, AHR, AIF1, AIFM1, AIFM2, AIG1, AK2, AK4, AKAP10, AKAP11, AKAP12,
AKAP17B, AKIRIN1, AKR1B1, AKR7A2, AKT1S1, AKT3, AKTIP, ALAS1, ALDH1A3, ALDH1L2, ALDH2, ALDH3A2, ALDH4A1, ALDH6A1, ALDH9A1, ALG10, ALG13, ALG3, ALG6, ALG8, ALKBH5, ALKBH6, ALMS1, ALPK1, ALPL,
AMD1, AMDHD2, AMER1, AMFR, AMIGO1, AMMECR1, AMT, AMZ2, ANAPC10, ANAPC13, ANAPC15, ANAPC16, ANAPC2, ANAPC4, ANAPC5, ANAPC7, ANGEL1, ANGPTL2, ANK2, ANK3, ANKFY1, ANKH, ANKMY2, ANKRD10, ANKRD12,
ANKRD13A, ANKRD13C, ANKRD16, ANKRD27, ANKRD28, ANKRD34C, ANKRD40, ANKRD44, ANKRD46, ANKRD49, ANKRD50, ANKRD52, ANLN, ANO10, ANO4, ANOS1-2, ANPEP, ANTKMT, ANXA1, ANXA4, ANXA7, AOPEP, AP1B1, AP1G2, AP1S2,
AP2A1, AP2B1, AP2M1, AP3S2, AP4E1, AP5S1, AP5Z1, APAF1, APBB2, APCDD1L, APEH, APH1A, APH1B, APLP1, APMAP, APOA1, APOA4, APOD, APOO, APPBP2, APPL2, AQP3, ARAF, AREL1, ARF5,
ARF6, ARFGEF1, ARFGEF2, ARFGEF3, ARFIP1, ARG2, ARGLU1, ARHGAP12, ARHGAP17, ARHGAP21, ARHGAP24, ARHGAP29, ARHGAP31, ARHGAP32, ARHGAP39, ARHGAP42, ARHGAP6, ARHGEF12, ARHGEF17, ARHGEF2, ARHGEF25, ARHGEF26, ARHGEF3, ARHGEF6, ARID1A,
ARID1B, ARID4B, ARID5B, ARIH2, ARL1, ARL10, ARL2, ARL2BP, ARL8B, ARMC1, ARMC9, ARMCX2, ARMCX3, ARMH3, ARMH4, ARNT2, ARPC1B, ARPC5L, ARPIN, ARRB1, ARSA, ARSL, ASAP2, ASAP3, ASB1,
ASB13, ASB3, ASB6, ASB7, ASCC1, ASCC2, ASCC3, ASF1B, ASH1L, ASH2L, ASIC1, ASPA, ASPDH, ASPH, ASPN, ASPNAT, ASTE1, ASXL1, ASXL2, ATAD1, ATAD2, ATAD2B, ATE1, ATF2, ATF3,
ATF7, ATG13, ATG16L1, ATG2B, ATG3, ATG5, ATG7, ATG9A, ATIC, ATL2, ATL3, ATN1, ATOSA, ATP10D, ATP11C, ATP1A4, ATP1B3, ATP23, ATP2A3, ATP2B3, ATP2C1, ATP5F1E, ATP5MC3, ATP5MF, ATP5PB,
ATP5PO, ATP6AP2, ATP6V0A2, ATP6V0A4, ATP6V0C, ATP6V0D1, ATP6V1A, ATP6V1B1, ATP6V1B2, ATP6V1D, ATP6V1E1, ATP6V1G2, ATP7A, ATP8A1, ATP8B1, ATP8B2, ATP9B, ATPAF2, ATRAID, ATRN, ATRNL1, ATXN1L, ATXN7, ATXN7L1, ATXN7L3,
AUH, AUP1, AURKA, AURKB, AUTS2, AVEN, AXIN2, AZI2, B3GALNT2, B3GLCT, B4GALNT1, B4GALT3, B4GALT5, B4GAT1, BABAM1, BABAM2, BACC1, BACE1, BACE2, BACH1, BAG2, BAG3, BAG5, BAIAP2, BAIAP2L1,
BAIAP2L2, BANP, BARD1, BASP1, BAZ1A, BAZ2A, BBC3, BBLN, BBS4, BCAP31, BCAS1, BCAS3, BCAT1, BCAT2, BCKDK, BCL2L1, BCL2L11, BCL2L13, BCL9, BCL9L, BCLAF3, BCOR, BCR, BDH2, BDP1,
BECN1, BEX1, BEX3, BFAR, BHLHE40, BICC1, BICRAL, BIN1, BLM, BLMH, BLNK, BLOC1S2, BLTP1, BLTP3A, BLZF1, BMP1, BMP2K, BMP4, BMP7, BMS1, BNIP1, BNIP2, BNIP3, BOC, BOD1,
BOD1L1, BPHL, BPNT1, BRCA1, BRD10, BRD3, BRD4, BRD7, BRI3BP, BRICD5, BRIX1, BRK1, BROX, BRPF1, BSCL2, BSDC1, BTAF1, BTBD1, BTBD3, BTBD9, BTC, BTD, BTG1, BTG3, BTRC,
BUB1B, BUD13, BYSL, BZW2, C11orf52, C12orf29, C12orf4, C14H12orf43, C18orf25, C1orf112, C1orf198, C1orf21, C1orf210, C1orf74, C1QA, C1QC, C1QL4, C1QTNF1, C1QTNF2, C1QTNF7, C20orf194, C20orf27, C2CD5, C2orf76, C4A,
C5H22orf23, C5orf24, C6orf89, C7, C7orf25, C8orf37, C8orf82, C9orf72, CA11, CAB39, CAB39L, CABCOCO1, CABIN1, CABLES1, CACNA1D, CACNA2D1, CACNB2, CACNG4, CACNG8, CADM1, CADPS2, CALCOCO1, CALCOCO2, CALCR, CALCRL,
CAMK2D, CAMK2G, CAMKK2, CAMSAP1, CAMSAP2, CAND1, CAPN15, CAPN5, CAPN6, CAPN7, CAPRIN2, CAPZA1, CAPZA2, CARF, CARHSP1, CARM1, CARMIL1, CARNMT1, CASC3, CASD1, CASK, CASP3, CASP8AP2, CASTOR1, CASZ1,
CATSPERG, CAVIN2, CBL, CBR4, CBX4, CBX5, CC2D2A, CCDC127, CCDC14, CCDC149, CCDC170, CCDC190, CCDC39, CCDC43, CCDC47, CCDC50, CCDC60, CCDC71, CCDC71L, CCDC80, CCDC82, CCDC88A, CCDC88C, CCDC90B, CCDC93,
CCDC97, CCHCR1, CCL5, CCN1, CCN2, CCN5, CCNA1, CCNB2, CCNC, CCNDBP1, CCNG2, CCNH, CCNK, CCNT1, CCPG1, CCT2, CCT5, CCT6A, CCT7, CCT8, CD109, CD1D, CD2, CD200, CD276,
CD2AP, CD2BP2, CD302, CD34, CD3D, CD4, CD58, CD59, CD63, CD79A, CD83, CD86, CD99L2, CDAN1, CDC20, CDC25B, CDC26, CDC42BPA, CDC42BPB, CDC42EP4, CDC42SE1, CDC5L, CDC7, CDCA7, CDCA7L,
CDCP1, CDH11, CDH13, CDH18, CDH6, CDIP1, CDK10, CDK12, CDK13, CDK14, CDK16, CDK18, CDK19, CDK20, CDK2AP1, CDK5RAP2, CDK5RAP3, CDK6, CDK7, CDK8, CDK9, CDKAL1, CDKN1B, CDKN2A, CDKN2AIP,
CDKN2B, CDKN2C, CDON, CDS1, CDS2, CDYL, CEBPD, CEBPG, CELF2, CELSR1, CENATAC, CENPA, CENPC, CENPF, CENPI, CENPK, CENPM, CENPV, CENPW, CEP164, CEP192, CEP295, CEP350, CEP41, CEP43,
CEP68, CEP85, CEP89, CEP95, CEP97, CERS5, CES1, CFAP144, CFAP70, CFAP97, CFH, CFI, CH25H, CHCHD2, CHCHD3, CHD1L, CHD2, CHD4, CHD6, CHD8, CHEK1, CHGA, CHIC1, CHIC2, CHM,
CHMP2A, CHMP3, CHMP4B, CHMP5, CHN2, CHODL, CHORDC1, CHPF2, CHPT1, CHST10, CHST11, CHST2, CHST3, CHSY1, CHUK, CHURC1, CIAO1, CIAO2B, CIAPIN1, CIB1, CIB2, CIC, CILK1, CINP, CITED1,
CITED2, CIZ1, CKAP2, CKAP2L, CKB, CKM, CLASP2, CLCC1, CLCN1, CLCN3, CLCN6, CLDN1, CLDN10, CLDN11, CLDN3, CLDN5, CLDN8, CLEC14A, CLEC16A, CLIP1, CLIP3, CLK1, CLK2, CLMN, CLMP,
CLN6, CLN8, CLNS1A, CLPB, CLPTM1, CLPTM1L, CLPX, CLSTN1, CLU, CLUH, CMAS, CMBL, CMIP, CMPK1, CMTM6, CMTR1, CNDP1, CNDP2, CNIH1, CNKSR3, CNNM2, CNNM3, CNOT11, CNOT3, CNOT4,
CNOT6L, CNOT7, CNPPD1, CNPY2, CNRIP1, CNTF, CNTLN, CNTN1, COA4, COBLL1, COG1, COG2, COG4, COG5, COG6, COG7, COG8, COL11A2, COL12A1, COL15A1, COL18A1, COL21A1, COL22A1, COL2A1, COL4A1,
COL4A2, COL4A5, COL4A6, COMMD1, COMMD4, COMT, COPB2, COPG2, COPS2, COPS4, COPS5, COPS7A, COPS8, COQ10B, COQ2, COQ4, COQ5, COQ6, COQ9, CORO1C, CORO2B, CORO6, COX10, COX15, COX18,
COX4I1, COX5B, COX6B1, COX7A1, COX7A2, COX7C, CPD, CPEB2, CPEB3, CPEB4, CPLANE1, CPLX1, CPPED1, CPSF4, CPT1B, CPXM1, CPXM2, CRABP2, CRACD, CRAMP1, CRAT, CRBN, CREB1, CREB3, CREB5,
CREBBP, CREBRF, CREBZF, CREG1, CREM, CRHR1, CRIM1, CRISPLD2, CRKL, CRLF3, CROT, CRTC2, CRYAB, CRYL1, CRYM, CRYZL1, CSDC2, CSF1, CSF2RB, CSGALNACT2, CSNK1G1, CSPG4, CSPP1, CSRNP3, CSRP2,
CST3, CSTF1, CSTF2T, CSTF3, CTBP2, CTDNEP1, CTDSP2, CTIF, CTNNBL1, CTNS, CTPS2, CTRC, CTSA, CTSC, CTSO, CTSV, CTSZ, CTTNBP2NL, CUEDC2, CUL2, CUL7, CUTA, CUX1, CUX2, CWC22,
CWC25, CWF19L1, CWF19L2, CXADR, CXCL16, CXorf38, CXXC1, CYB561, CYB5A, CYBB, CYBRD1, CYC1, CYFIP2, CYGB, CYP27A1, CYP2A19, CYP2D6, CYP3A22, CYP4V2, CYP51A1, CYP7B1, CYRIB, CYTH1, CYTH2, CYTH4,
CZIB, DAAM1, DAAM2, DAB2IP, DACH1, DACT1, DACT2, DAG1, DAGLA, DARS1, DAZAP1, DBT, DCAF1, DCAF12, DCAF17, DCAF6, DCAF8, DCAKD, DCHS1, DCP1B, DCT, DCTN1, DCTN2, DCTN5, DCTPP1,
DCUN1D3, DCUN1D4, DCUN1D5, DCX, DDAH1, DDHD1, DDHD2, DDIT3, DDX1, DDX10, DDX18, DDX20, DDX21, DDX24, DDX28, DDX3X, DDX42, DDX47, DDX50, DDX54, DDX60, DECR1, DECR2, DEF8, DEK,
DELE1, DENND10, DENND11, DENND1A, DENND1B, DENND2D, DENND4A, DENND4C, DENND5A, DENND6A, DENR, DEPDC5, DERL1, DERL3, DESI1, DESI2, DET1, DFFA, DGCR8, DGKA, DGKD, DGKH, DGKQ, DGUOK, DHDDS,
DHFR, DHRS3, DHRS4, DHRS7, DHTKD1, DHX15, DHX16, DHX32, DHX35, DHX37, DHX57, DIABLO, DIAPH2, DIAPH3, DICER1, DIO2, DIPK1A, DIPK1B, DIPK2A, DISP1, DIXDC1, DKK2, DLAT, DLC1, DLD,
DLG1, DLGAP4, DLK2, DLL4, DLST, DMPK, DMTF1, DMXL2, DNAAF2, DNAH10, DNAH9, DNAI3, DNAJA1, DNAJA2, DNAJA3, DNAJA4, DNAJB11, DNAJB12, DNAJB2, DNAJB4, DNAJB5, DNAJB9, DNAJC1, DNAJC13, DNAJC14,
DNAJC15, DNAJC27, DNAJC3, DNAJC7, DNAJC8, DNALI1, DNASE1L1, DNM3, DNMBP, DNMT3B, DNTTIP2, DOC2A, DOCK1, DOCK10, DOCK7, DOCK8, DOCK9, DONSON, DOP1A, DPCD, DPEP1, DPEP2, DPF2, DPH5, DPP4,
DPP6, DPP7, DPP8, DPP9, DPT, DPY19L3, DPYD, DR1, DRAM2, DRAXIN, DRG1, DSG2, DSP, DST, DSTYK, DTL, DTNBP1, DTWD1, DUSP1, DUSP11, DUSP12, DUSP16, DUSP18, DVL1, DXO,
DYNC1I2, DYNC1LI2, DYNC2H1, DYNLL2, DYNLT3, DYRK2, DYRK3, DZANK1, DZIP1, E2F4, E2F5, EAPP, EBAG9, EBF1, EBF3, EBNA1BP2, EBP, ECD, ECE1, ECH1, ECHDC2, ECHS1, ECI2, ECM1, EDC3,
EDC4, EDEM3, EDF1, EDRF1, EEF1AKMT3, EEF1D, EEF2, EEFSEC, EFCAB14, EFCAB7, EFEMP1, EFL1, EFNA1, EFNB2, EFR3A, EFR3B, EFTUD2, EGFL8, EGFR, EGLN1, EGLN3, EHBP1, EHD1, EHD4, EHF,
EHHADH, EHMT2, EID1, EIF1, EIF1AD, EIF2AK2, EIF2B1, EIF2B2, EIF2B3, EIF2B5, EIF2D, EIF2S1, EIF3A, EIF3D, EIF3E, EIF3I, EIF3J, EIF4A3, EIF4E, EIF4E2, EIF4EBP1, EIF4ENIF1, EIF5B, ELF1, ELF2,
ELL, ELMO2, ELMOD2, ELN, ELOA, ELOB, ELOVL1, ELP1, ELP2, ELP3, EMC1, EMC10, EMC2, EMC3, EMC8, EMCN, EMG1, EMID1, EMILIN2, EML4, EMP3, EMSY, EN2, ENAH, ENDOD1,
ENG, ENO1, ENO4, ENOPH1, ENPP2, ENPP4, ENSA, ENTPD4, ENTPD5, ENTPD6, ENTPD7, EOGT, EP300, EP400, EPAS1, EPB41, EPB41L2, EPC1, EPC2, EPCAM, EPHA5, EPHA7, EPHB2, EPHB3, EPHB4,
EPHX1, EPHX2, EPS15, EPS8, ERAL1, ERCC6L2, ERCC8, ERFE, ERG, ERGIC1, ERGIC3, ERH, ERI3, ERLEC1, ERMP1, ERO1A, ERP29, ESCO1, ESCO2-2, ESF1, ESRP1, ESS2, ESYT1, ESYT2, ETFA,
ETFB, ETFDH, ETS1, ETS2, EXD2, EXO5, EXOC5, EXOC6B, EXOC7, EXOSC10, EXOSC2, EXOSC4, EXOSC6, EXOSC8, EXOSC9, EXT1, EXTL3, EYA1, EYA2, EYA3, EZR, F1RHI4_PIG, F1RIK6_PIG, F1RJS7_PIG, F1RNZ2_PIG,
F1RW79_PIG, F1RXG7_PIG, F1RXJ8_PIG, F1S0K0_PIG, F1S1H9_PIG, F1SCQ0_PIG, F1SDC8_PIG, F1STV2_PIG, F8, F8A1, FAABTP, FADS6, FAF1, FAH, FAM102A, FAM114A1, FAM114A2, FAM117B, FAM120A, FAM120B, FAM120C, FAM135A, FAM13A, FAM13C, FAM162B,
FAM168A, FAM169A, FAM171B, FAM174B, FAM185A, FAM199X, FAM204A, FAM20B, FAM234B, FAM3C, FAM53B, FAM76A, FAM81A, FAM8A1, FANK1, FAP, FAR1, FAR2, FARP1, FARSB, FASTKD4, FAT3, FAXC, FBH1, FBLN5,
FBRSL1, FBXL19, FBXL3, FBXL4, FBXO11, FBXO17, FBXO28, FBXO3, FBXO30, FBXO33, FBXO42, FBXO5, FBXO6, FBXO8, FBXO9, FBXW11, FBXW4, FBXW5, FCER1G, FCF1, FCGR2B, FCHO2, FCHSD2, FCN2, FDPS,
FEN1, FEZ2, FGD1, FGD3, FGD4, FGD6, FGF2, FGFR1, FGFR1OP2, FGL2, FH, FHIP1B, FHL2, FHL3, FHOD3, FICD, FILIP1L, FIP1L1, FIS1, FITM2, FKBP14, FKBP15, FKBP4, FLNB, FLNC,
FLRT2, FLRT3, FLT1, FMNL2, FMR1, FNBP1L, FNDC1, FNDC3A, FOLR2, FOXJ1, FOXJ3, FOXN2, FOXN4, FOXO4, FOXP3, FOXP4, FPGS, FREM2, FRMD4A, FRMD4B, FRMD6, FRRS1, FRY, FSCN1, FUBP3,
FUCA1, FUCA2, FUNDC1, FUNDC2, FURIN, FUT2, FUT8, FXN, FXR1, FXR2, FXYD7, FYRD1, FYTTD1, FZD3, FZD4, FZD5, FZD7, G2E3, G6PC3, GAB1, GAB2, GABARAPL2, GADD45B, GAK, GAL3ST1,
GALK1, GALK2, GALM, GALNS, GALNT1, GALNT10, GALNT11, GALNT2, GALNT7, GALR3, GALT, GAMT, GAP43, GAPVD1, GARRE1, GARS1, GART, GAS2L3, GAS6, GAS7, GATA2, GATA3, GATAD1, GATC, GBA1,
GBA2, GBF1, GCLM, GCN1, GDAP2, GDF11, GEMIN5, GET1, GFRA1, GFRA2, GFUS, GGA1, GGA2, GGA3, GGACT, GGCX, GGT7, GHITM, GHR, GHRHR, GHSR, GID8, GIGYF1, GIGYF2, GINM1,
GIT1, GIT2, GK5, GLB1L, GLCCI1, GLCE, GLI2, GLIPR1, GLIPR2, GLIS2, GLMN, GLO1, GLRX5, GLS, GLT8D2, GLUD1, GLUL, GLYCTK, GLYR1, GM2A, GMCL1, GMDS, GMNN, GMPPA, GMPR2,
GNA14, GNAI1, GNAI3, GNAZ, GNB2, GNG10, GNL2, GNL3, GNL3L, GNPTAB, GNPTG, GOLGA1, GOLGA3, GOLGA4, GOLIM4, GOLM1, GOLM2, GOLT1B, GON4L, GOPC, GORAB, GORASP1, GORASP2, GOSR2, GP1BB,
GPAA1, GPAM, GPANK1, GPATCH2, GPATCH2L, GPBP1, GPBP1L1, GPC1, GPC3, GPC6, GPER1, GPHN, GPR107, GPR173, GPR180, GPRASP3, GPRC5C, GPS2, GPT2, GPX4, GPX7, GPX8, GRAMD1A, GRAMD1C, GRB2,
GREM1, GRIA3, GRIFIN, GRIK2, GRIK5, GRIPAP1, GRK3, GRK5, GRM7, GRN, GRSF1, GRTP1, GSG1L, GSK3A, GSPT1, GSR, GSTCD, GSTK1, GSTM3, GTF2A1, GTF2B, GTF2E2, GTF2IRD1, GTF3C3, GTF3C4,
GTF3C5, GTF3C6, GTPBP1, GTPBP10, GTPBP2, GTPBP4, GUCA2B, GUCD1, GUCY1A1, GUCY1B1, GULP1, GYPC, GYS1, H2AC12, H2AC20, HABP4, HACE1, HADHA, HADHB, HAND2, HAS1, HAUS6, HAX1, HBB, HBS1L,
HCCS, HCFC1R1, HCFC2, HCN3, HDAC2, HDAC4, HDAC5, HDAC6, HDAC7, HDAC9, HDDC3, HDGF, HDGFL3, HDHD2, HEATR1, HEATR5A, HEATR5B, HEBP1, HECTD1, HECTD3, HELB, HELLS, HELZ, HEMK1, HERC1,
HERC2, HERC4, HES7, HEXA, HEXD, HEXIM1, HEYL, HGF, HGSNAT, HHAT, HHEX, HHIP, HIBADH, HIC2, HID1, HIF1AN, HIGD2A, HINT1, HIP1, HIP1R, HIPK4, HIRA, HIVEP2, HK1, HLCS,
HLTF, HM13, HMBS, HMG20A, HMGB1, HMGXB4, HNF1B, HNF4A, HNRNPAB, HNRNPD, HNRNPH3, HNRNPLL, HOMER2, HOPX, HOXA2, HOXA9, HOXB3, HOXD10, HP1BP3, HPS1, HPS3, HPSE, HPSE2, HR, HRH4,
HS1BP3, HS2ST1, HS6ST1, HS6ST2, HSD11B1L, HSD17B10, HSD17B12, HSDL1, HSDL2, HSF2, HSF2BP, HSF4, HSPA12A, HSPA13, HSPE1, HSPH1, HTRA3, HUS1, HVCN1, HYCC1, HYCC2, HYI, HYOU1, I3L9Z6_PIG, I3LAX9_PIG,
I3LKY7_PIG, I3LLG5_PIG, I3LM43_PIG, IAH1, IARS1, IARS2, IBTK, ICA1L, ICE1, ICE2, ICMT, ID1, ID4, IDE, IDH3A, IDH3B, IDH3G, IER3IP1, IFI30, IFI35, IFI44, IFNGR1, IFRD1, IFT122, IFT172,
IFT22, IFT43, IFT46, IFT52, IFT57, IFT88, IGF2BP2, IGF2R, IGFALS, IGFBP2, IGFBP4, IGSF3, IGSF9, IKBIP, IKBKB, IKZF2, IKZF4, IKZF5, IL13RA1, IL17B, IL17D, IL17F, IL17RA, IL17RD, IL1R1,
ILDR1, ILDR2, IMMT, IMP4, ING2, ING3, ING4, INHA, INIP, INO80, INO80D, INPP4A, INPP5A, INPP5B, INPP5F, INPP5J, INPPL1, INSIG1, INTS1, INTS12, INTS14, INTS2, INTS3, INTS4, INTS6,
INTS6L, INTS7, INTS8, INTS9, INVS, IP6K1, IPO11, IPO13, IPO8, IPO9, IQCE, IQGAP1, IQSEC1, IRAK1, IRAK3, IRAK4, IREB2, IRF2, IRF3, IRF6, IRF9, IRS1, ISG15, ITGA10, ITGA2,
ITGA3, ITGA5, ITGAV, ITGB1, ITGB1BP1, ITGB2, ITIH5, ITPK1, ITPR2, ITPR3, ITPRIP, ITSN1, ITSN2, IVNS1ABP, JADE2, JADE3, JAG1, JAG2, JAM3, JARID2, JCHAIN, JMJD8, JMY, JPH2, JPH4,
JPT1, JTB, K7GKB8_PIG, K7GNK3_PIG, K7GSB8_PIG, KALRN, KANK1, KANK4, KANSL1, KANSL2, KANSL3, KAT14, KAT2A, KAT6A, KAT7, KAT8, KATNA1, KATNAL1, KATNIP, KBTBD7, KCNC2, KCND2, KCNE4, KCNE5, KCNG1,
KCNIP2, KCNK1, KCNN3, KCNN4, KCNQ4, KCTD1, KCTD10, KCTD12, KCTD2, KCTD20, KCTD3, KCTD5, KCTD9, KDELR1, KDELR3, KDM1A, KDM4A, KDM5A, KDM5B, KDM5C, KDM6A, KDR, KERA, KHDC4, KHNYN,
KIAA0408, KIAA0930, KIAA1549, KIAA1671, KIAA2013, KIF11, KIF13B, KIF15, KIF16B, KIF1B, KIF21B, KIF23, KIF24, KIF7, KIFAP3, KIFBP, KITLG, KIZ, KLF1, KLF12, KLF13, KLF3, KLF4, KLF6, KLF7,
KLF8, KLHDC10, KLHDC2, KLHDC3, KLHL14, KLHL18, KLHL2, KLHL20, KLHL22, KLHL24, KLHL42, KLHL9, KMO, KMT2C, KMT2D, KPNA3, KRAS, KREMEN1, KRT18, KRTCAP3, KTI12, KTN1, KYAT3, LAMB2, LAMC3,
LAMP1, LAMTOR1, LAMTOR3, LAMTOR4, LARP4, LARP4B, LAS1L, LATS1, LCAT, LCN2, LCORL, LCP1, LDAH, LDB1, LDB3, LDLRAP1, LEF1, LEMD3, LEO1, LEPROT, LGALS1, LGALS3, LGI3, LHFPL1, LHFPL4,
LHPP, LIAS, LIFR, LIG3, LIMCH1, LIMD1, LIMK2, LIMS1, LIMS2, LIN54, LIN7C, LIPA, LIPE, LMAN1, LMBR1, LMBRD2, LMF1, LMF2, LMNA, LMNB2, LMO3, LMO4-2, LMO7, LOC100152536, LOC100153205,
LOC100153468, LOC100153598, LOC100154128, LOC100154179, LOC100155138, LOC100155572, LOC100157018, LOC100510975, LOC100511937, LOC100512195, LOC100513346, LOC100513362, LOC100514009, LOC100514282, LOC100514909, LOC100515534, LOC100515643, LOC100518170, LOC100520329, LOC100521562, LOC100521688, LOC100522225, LOC100522887, LOC100523244, LOC100524144,
LOC100524431, LOC100525350, LOC100620521, LOC100622590, LOC100622780, LOC100624086, LOC100624149, LOC100624152, LOC100624329, LOC100625810, LOC100626318, LOC100736566, LOC100737265, LOC100737768, LOC100738642, LOC102158693, LOC102159861, LOC102161654, LOC102162486, LOC102164547, LOC102165849, LOC102166678, LOC102167001, LOC106504189, LOC106506400,
LOC110255204, LOC110255326, LOC110257159, LOC110257935, LOC110258620, LOC110259080, LOC110259162, LONP2, LOX, LPAR1, LPAR4, LPGAT1, LPIN1, LPIN3, LRATD1, LRATD2, LRCH1, LRCH2, LRCH3, LRCH4, LRIG1, LRIG2, LRIG3, LRP10, LRP12,
LRP2, LRPAP1, LRPPRC, LRR1, LRRC1, LRRC20, LRRC27, LRRC40, LRRC41, LRRC47, LRRC57, LRRC58, LRRC8A, LRRFIP1, LRRIQ4, LRRK1, LRRK2, LRRN4, LRRTM4, LRWD1, LSAMP, LSG1, LSM1, LSM14A, LSM2,
LSM3, LSM6, LSMEM2, LTA, LTBP2, LTN1, LUC7L, LUC7L3, LXN, LYPLA1, LYST, LYZL6, LZIC, LZTFL1, LZTR1, LZTS1, LZTS2, M6PR, MACROH2A2, MAD2L1, MAD2L1BP, MADCAM1, MADD, MAGI3, MAK16,
MALT1, MAMDC4, MAML2, MAML3, MAMLD1, MAN1A1, MAN2A2, MANBAL, MANEA, MANF, MAP1LC3B, MAP2, MAP2K4, MAP3K1, MAP3K12, MAP3K2, MAP3K20, MAP3K21, MAP3K3, MAP3K7, MAP3K9, MAP4K4, MAP7D1, MAPK10, MAPK14,
MAPK6, MAPK8, MAPKAPK2, MAPKAPK3, MAPKAPK5, MAPKBP1, MAPRE2, MARCHF5, MARCHF6, MARCKS, MARF1, MARK1, MARVELD3, MAST4, MASTL, MATN2, MATN4, MAVS, MAZ, MBD2, MBD5, MBD6, MBIP, MBNL2, MBNL3,
MBOAT7, MBTD1, MBTPS1, MBTPS2, MCAM, MCAT, MCCD1, MCEE, MCFD2, MCL1, MCM3, MCM3AP, MCM4, MCM8, MCMBP, MCOLN2, MCU, MCUR1, MDC1, MDGA2, MDK, MDM2, MDM4, MDN1, MECP2,
MED1, MED12L, MED14, MED17, MED23, MED24, MED27, MED7, MED9, MEF2D, MEGF6, MEGF9, MEIS2, MEMO1, MESD, METAP1, METAP2, METTL1, METTL16, METTL24, METTL25, METTL3, METTL4, METTL6, METTL9,
MEX3A, MFAP3, MFGE8, MFN2, MFNG, MFSD11, MFSD6, MGAM2, MGAT5, MGME1, MGMT, MGP, MGRN1, MIA3, MICAL2, MICAL3, MICU1, MIEF1, MIEN1, MIER3, MIF, MIF4GD, MIGA1, MIMS2, MINDY1,
MINK1, MINPP1, MIOS, MIR105-1, MIR1224, MIR130B, MIR133B, MIR1343, MIR149, MIR181A-1, MIR182, MIR185, MIR192, MIR195, MIR210, MIR212, MIR23A, MIR27A, MIR320, MIR326, MIR338, MIR370, MIR383, MIR503, MIR574,
MIR7-2, MIR874, MIR935, MIS18BP1, MITF, MKKS, MKNK1, MKRN1, MLH1, MLLT3, MLXIP, MME, MMP14, MMP15, MMP16, MMP23, MMS19, MMS22L, MMUT, MNAT1, MOB1B, MOK, MON1A, MON2, MORC2,
MORN4, MOSPD1, MOSPD2, MOSPD3, MOV10, MOXD1, MPDU1, MPDZ, MPHOSPH9, MPPE1, MRAP2, MRAS, MRC2, MRE11, MROH1, MRPL1, MRPL10, MRPL13, MRPL14, MRPL18, MRPL19, MRPL20, MRPL3, MRPL38, MRPL39,
MRPL45, MRPL47, MRPL48, MRPL49, MRPL50, MRPL52, MRPL53, MRPS15, MRPS17, MRPS2, MRPS22, MRPS24, MRPS26, MRPS34, MRPS35, MRPS5, MRPS6, MRRF, MRTFB, MSANTD2, MSH2, MSH4, MSI2, MSL1, MSL2,
MST1R, MSX1, MTA3, MTARC1, MTARC2, MTF1, MTF2, MTFR1, MTFR1L, MTHFD1, MTHFD1L, MTHFD2, MTHFD2L, MTHFR, MTHFSD, MTIF2, MTMR1, MTMR3, MTMR7, MTO1, MTPAP, MTR, MTREX, MTSS1, MTSS2,
MTUS1, MUC1, MUC4, MX1, MXD1, MXD4, MXI1, MYBBP1A, MYBL1, MYBL2, MYC, MYCBP2, MYD88, MYEF2, MYH1, MYNN, MYO10, MYO1B, MYO1E, MYO5A, MYO5C, MYO9A, MYSM1, N4BP1, N4BP2,
NAA10, NAA15, NAA25, NAA35, NAA50, NAA60, NAALADL2, NAB2, NABP1, NABP2, NACC1, NAGK, NAMPT, NANOG, NAP1L1, NAPA, NAPG, NARS1, NARS2, NASP, NAV3, NAXE, NBEAL1, NBEAL2, NBL1,
NBN, NCALD, NCAM1, NCAPD2, NCAPD3, NCAPG2, NCAPH, NCBP1, NCBP2, NCBP3, NCCRP1, NCEH1, NCK1, NCL, NCOA2, NCOA3, NCOA4, NCOA5, NCOA7, NCOR2, NCS1, NCSTN, ND6, NDEL1, NDFIP1,
NDFIP2, NDRG1, NDST2, NDST3, NDUFA12, NDUFA9, NDUFAB1, NDUFAF1, NDUFB2, NDUFB9, NDUFS1, NDUFS2, NDUFS6, NDUFV2, NECAP2, NECTIN1, NECTIN3, NEDD1, NEDD4L, NEDD8, NEGR1, NEK1, NEK4, NEK7, NEK9,
NELFE, NEMF, NES, NEXN, NFASC, NFIL3, NFKB1, NFKBIL1, NFKBIZ, NFS1, NFX1, NFXL1, NFYB, NFYC, NGEF, NGFR, NGLY1, NHEJ1, NHERF1, NHERF2, NHLRC2, NHS, NHSL1, NHSL2, NIBAN1,
NIBAN2, NID2, NIF3L1, NIFK, NIN, NIPAL1, NIPAL4, NIPBL, NIPSNAP1, NIPSNAP3A, NIT1, NIT2, NKAPD1, NKD1, NKRF, NLK, NLN, NLRC5, NLRP12, NMD3, NME1, NME4, NME6, NME7, NMNAT2
